# Bardet-Biedl syndrome ORPHA:110

Organism: Homo sapiens
Source: Enrichr library Orphanet Augmented 2021
Set type: genes associated with a disease
Resource: http://www.orphadata.org/

Genes (114):
- ABI2 (abl interactor 2)
- AHI1 (Abelson helper integration site 1)
- AKAP11 (A-kinase anchoring protein 11)
- ALS2 (alsin Rho guanine nucleotide exchange factor ALS2)
- ANKRD26 (ankyrin repeat domain 26)
- ARL6 (ARF like GTPase 6)
- BBIP1 (BBSome interacting protein 1)
- BBS1 (Bardet-Biedl syndrome 1)
- BBS10 (Bardet-Biedl syndrome 10)
- BBS12 (Bardet-Biedl syndrome 12)
- BBS2 (Bardet-Biedl syndrome 2)
- BBS4 (Bardet-Biedl syndrome 4)
- BBS5 (Bardet-Biedl syndrome 5)
- BBS7 (Bardet-Biedl syndrome 7)
- BBS9 (Bardet-Biedl syndrome 9)
- CAND1 (cullin associated and neddylation dissociated 1)
- CC2D2A (coiled-coil and C2 domain containing 2A)
- CCDC181 (coiled-coil domain containing 181)
- CEP126 (centrosomal protein 126)
- CEP290 (centrosomal protein 290)
- CEP97 (centrosomal protein 97)
- CFAP263 (cilia and flagella associated protein 263)
- CFAP36 (cilia and flagella associated protein 36)
- CFAP418 (cilia and flagella associated protein 418)
- CFAP43 (cilia and flagella associated protein 43)
- CIBAR1 (CBY1 interacting BAR domain containing 1)
- COG6 (component of oligomeric golgi complex 6)
- CPLANE1 (ciliogenesis and planar polarity effector complex subunit 1)
- DCUN1D4 (defective in cullin neddylation 1 domain containing 4)
- DIXDC1 (DIX domain containing 1)
- DNAL1 (dynein axonemal light chain 1)
- DPY19L4 (dpy-19 like 4)
- DYNC2H1 (dynein cytoplasmic 2 heavy chain 1)
- DYNC2LI1 (dynein cytoplasmic 2 light intermediate chain 1)
- DZIP3 (DAZ interacting zinc finger protein 3)
- EFCAB7 (EF-hand calcium binding domain 7)
- EXD2 (exonuclease 3'-5' domain containing 2)
- EXTL2 (exostosin like glycosyltransferase 2)
- FAM161A (FAM161 centrosomal protein A)
- FAM229B (family with sequence similarity 229 member B)
- FBXL2 (F-box and leucine rich repeat protein 2)
- FKTN (fukutin)
- HECTD2 (HECT domain E3 ubiquitin protein ligase 2)
- HLTF (helicase like transcription factor)
- IFT172 (intraflagellar transport 172)
- IFT27 (intraflagellar transport 27)
- IFT38 (intraflagellar transport 38)
- IFT46 (intraflagellar transport 46)
- IFT54 (intraflagellar transport 54)
- IFT70A (intraflagellar transport 70A)
- IFT80 (intraflagellar transport 80)
- IFT81 (intraflagellar transport 81)
- IQCH (IQ motif containing H)
- IQCK (IQ motif containing K)
- KCNIP4 (potassium voltage-gated channel interacting protein 4)
- KIF3A (kinesin family member 3A)
- LANCL1 (LanC like glutathione S-transferase 1)
- LCA5 (lebercilin LCA5)
- LMLN (leishmanolysin like peptidase)
- LRRC49 (leucine rich repeat containing 49)
- LZTFL1 (leucine zipper transcription factor like 1)
- MATR3 (matrin 3)
- MDH1B (malate dehydrogenase 1B)
- MKKS (MKKS centrosomal shuttling protein)
- MKS1 (MKS transition zone complex subunit 1)
- NBEA (neurobeachin)
- NEK1 (NIMA related kinase 1)
- NEK11 (NIMA related kinase 11)
- NME5 (NME/NM23 family member 5)
- NPHP1 (nephrocystin 1)
- OSCP1 (organic solute carrier partner 1)
- PACRGL (parkin coregulated like)
- PCM1 (pericentriolar material 1)
- PCNX4 (pecanex 4)
- PREPL (prolyl endopeptidase like)
- RPGRIP1L (RPGRIP1 like)
- RPRD1A (regulation of nuclear pre-mRNA domain containing 1A)
- RUFY2 (RUN and FYVE domain containing 2)
- SCAMP1 (secretory carrier membrane protein 1)
- SDCCAG8 (SHH signaling and ciliogenesis regulator SDCCAG8)
- SKIC3 (SKI3 subunit of superkiller complex)
- SLC30A9 (solute carrier family 30 member 9)
- SMARCAD1 (SNF2 related chromatin remodeling ATPase with DExD box 1)
- SNAPC3 (small nuclear RNA activating complex polypeptide 3)
- SPATA7 (spermatogenesis associated 7)
- STXBP4 (syntaxin binding protein 4)
- TBC1D19 (TBC1 domain family member 19)
- TCAF1 (TRPM8 channel associated factor 1)
- TCTN1 (tectonic family member 1)
- TMEM231 (transmembrane protein 231)
- TMEM232 (transmembrane protein 232)
- TMEM237 (transmembrane protein 237)
- TMEM67 (transmembrane protein 67)
- TMTC3 (transmembrane O-mannosyltransferase targeting cadherins 3)
- TOGARAM1 (TOG array regulator of axonemal microtubules 1)
- TP53BP1 (tumor protein p53 binding protein 1)
- TRIM32 (tripartite motif containing 32)
- TRPC1 (transient receptor potential cation channel subfamily C member 1)
- TTC21B (tetratricopeptide repeat domain 21B)
- TTC3 (tetratricopeptide repeat domain 3)
- TTC3P1 (tetratricopeptide repeat domain 3 pseudogene 1)
- TTC8 (tetratricopeptide repeat domain 8)
- USP46 (ubiquitin specific peptidase 46)
- VEZT (vezatin, adherens junctions transmembrane protein)
- WDPCP (WD repeat containing planar cell polarity effector)
- WDR19 (WD repeat domain 19)
- WDR35 (WD repeat domain 35)
- ZBED8 (zinc finger BED-type containing 8)
- ZBTB41 (zinc finger and BTB domain containing 41)
- ZC2HC1A (zinc finger C2HC-type containing 1A)
- ZC3H14 (zinc finger CCCH-type containing 14)
- ZMYM4 (zinc finger MYM-type containing 4)
- ZNF214 (zinc finger protein 214)
- ZNF84 (zinc finger protein 84)
